Brugmansia arborea: curated Gene Ontology annotations
Source: UniProt-GOA
Evidence codes: TAS traceable author statement

chloroplast (cellular component, GO:0009507)
- P83520 (Ferredoxin): located in, TAS PMID:7765623

ferredoxin metabolic process (biological process, GO:0006124)
- P83520: involved in, TAS PMID:7765623

electron transfer activity (molecular function, GO:0009055)
- P83520: enables, TAS PMID:7765623

ferrous iron binding (molecular function, GO:0008198)
- P83520: enables, TAS PMID:7765623
